Phenotype: Ataxia
Organism: Homo sapiens
Source: Human Phenotype Ontology gene annotations (part 1 of 4)
Ataxia refers to impaired coordination of voluntary muscle movement. Cerebellar ataxia refers to ataxia due to dysfunction of the cerebellum. This causes a variety of elementary neurological deficits including asynergy (lack of coordination between muscles, limbs and joints), dysmetria (lack of ability to judge distances that can lead to under- or overshoot in grasping movements), and dysdiadochokinesia (inability to perform rapid movements requiring antagonizing muscle groups to be switched on and off repeatedly).
Identifier: HP:0001251
Synonyms: Cerebellar ataxia
Parent terms: is a Abnormality of coordination
Child terms with annotated genes: Dysmetria (193); Gait ataxia (283); Limb ataxia (92); Progressive cerebellar ataxia (65); Dysdiadochokinesis (68); Truncal ataxia (88); Episodic ataxia (36); Nonprogressive cerebellar ataxia (10); Spastic ataxia (21); Cerebellar ataxia associated with quadrupedal gait (4); Dyssynergia (1); Optic ataxia (2)

Genes with this phenotype in their diseases (933):
- DUSP6: Kallmann syndrome (ORPHA:478, occasional)
- SLC26A4: Pendred syndrome (ORPHA:705, occasional)
- NAXE: NAD(P)HX epimerase deficiency (ORPHA:555407, very frequent); encephalopathy, progressive, early-onset, with brain edema and/or leukoencephalopathy, 1 (OMIM:617186, 4/6)
- BBS5: Bardet-Biedl syndrome (ORPHA:110, occasional)
- COX20 (cytochrome c oxidase assembly factor COX20): mitochondrial complex IV deficiency, nuclear type 11 (OMIM:619054, 3/3)
- FGF8: Kallmann syndrome (ORPHA:478, occasional)
- MT-ND6: Leber hereditary optic neuropathy (ORPHA:104, occasional); Leber hereditary optic neuropathy (OMIM:535000); MELAS (ORPHA:550, frequent); 1 more
- SMARCB1: Meningioma (ORPHA:2495, occasional); Atypical teratoid rhabdoid tumor (ORPHA:99966, frequent)
- KIF1A: Autosomal spastic paraplegia type 30 (ORPHA:101010, frequent); spastic paraplegia 30A, autosomal dominant (OMIM:610357, frequent); intellectual disability, autosomal dominant 9 (OMIM:614255, 3/12)
- NDUFA1: mitochondrial complex I deficiency, nuclear type 12 (OMIM:301020, 3/3); Isolated complex I deficiency (ORPHA:2609, very frequent)
- ALDH5A1: Succinic semialdehyde dehydrogenase deficiency (ORPHA:22, very frequent); succinic semialdehyde dehydrogenase deficiency (OMIM:271980, 28/62)
- C4A: Behçet disease (ORPHA:117, occasional)
- MT-ND5: Leber hereditary optic neuropathy (ORPHA:104, occasional); Leber hereditary optic neuropathy (OMIM:535000); MERRF (ORPHA:551, very frequent); 2 more
- SZT2: Non-specific early-onset epileptic encephalopathy (ORPHA:442835, occasional)
- CBY1: Isolated Joubert syndrome (ORPHA:475, very frequent)
- KCNA2: developmental and epileptic encephalopathy, 32 (OMIM:616366, 1/1); Non-specific early-onset epileptic encephalopathy (ORPHA:442835, occasional)
- FDXR: Optic atrophy-ataxia-peripheral neuropathy-global developmental delay syndrome (ORPHA:543470, frequent); multiple mitochondrial dysfunctions syndrome 9B (OMIM:620887, 8/10)
- SYNGAP1: Non-specific early-onset epileptic encephalopathy (ORPHA:442835, occasional); Epilepsy with myoclonic-atonic seizures (ORPHA:1942, occasional); SYNGAP1-related developmental and epileptic encephalopathy (ORPHA:544254, frequent)
- KCNB1 (potassium voltage-gated channel subfamily B member 1): Non-specific early-onset epileptic encephalopathy (ORPHA:442835, occasional)
- STX1B: Genetic epilepsy with febrile seizure plus (ORPHA:36387, occasional)
- UBE3C: neurodevelopmental disorder with absent speech and movement and behavioral abnormalities (OMIM:620270, 2/3)
- MFSD8: neuronal ceroid lipofuscinosis 7 (OMIM:610951)
- PIGT: multiple congenital anomalies-hypotonia-seizures syndrome 3 (OMIM:615398)
- GLRX5: Childhood-onset spasticity with hyperglycinemia (ORPHA:401866, occasional)
- TACO1: mitochondrial complex IV deficiency, nuclear type 1 (OMIM:220110, 2/2)
- POLG2: mitochondrial dna depletion syndrome 16B (neuroophthalmic type) (OMIM:619425, 1/1); Autosomal dominant progressive external ophthalmoplegia (ORPHA:254892, occasional)
- CISD2: Wolfram syndrome (ORPHA:3463, frequent)
- NDUFA6: Isolated complex I deficiency (ORPHA:2609, very frequent)
- GCLC: Glutamate-cysteine ligase deficiency (ORPHA:33574, occasional)
- FAT4: Cerebrofacioarticular syndrome (ORPHA:314679, occasional)
- PEX14: Infantile Refsum disease (ORPHA:772, frequent)
- WDR73: CAMOS syndrome (ORPHA:83472, very frequent); Galloway-Mowat syndrome 1 (OMIM:251300, occasional)
- ARV1: developmental and epileptic encephalopathy, 38 (OMIM:617020, 3/3)
- KCNN2: neurodevelopmental disorder with or without variable movement or behavioral abnormalities (OMIM:619725, 4/10)
- ETHE1: Ethylmalonic encephalopathy (ORPHA:51188, frequent); ethylmalonic encephalopathy (OMIM:602473)
- ATG5: spinocerebellar ataxia, autosomal recessive 25 (OMIM:617584, 2/2)
- COXFA4: mitochondrial complex IV deficiency, nuclear type 21 (OMIM:619065, 2/4)
- EXOSC9: Pontocerebellar hypoplasia type 1 (ORPHA:2254, very rare)
- PRDM8 (PR/SET domain 8): PRDM8-related progressive myoclonus epilepsy (ORPHA:324290, occasional); early-onset Lafora body disease (OMIM:616640)
- MT-RNR1: MERRF (ORPHA:551, very frequent)
- AKT1: Meningioma (ORPHA:2495, occasional)
- RRM2B: progressive external ophthalmoplegia with mitochondrial DNA deletions, autosomal dominant 5 (OMIM:613077, 2/7); Autosomal dominant progressive external ophthalmoplegia (ORPHA:254892, occasional); Kearns-Sayre syndrome (ORPHA:480, frequent)
- ERCC6: Cockayne syndrome type 2 (OMIM:133540); Cockayne syndrome type 1 (ORPHA:90321, frequent); Cockayne syndrome type 2 (ORPHA:90322, frequent); 1 more
- MT-ATP8: Kearns-Sayre syndrome (ORPHA:480, frequent); Isolated ATP synthase deficiency (ORPHA:254913, frequent)
- MTFMT: combined oxidative phosphorylation defect type 15 (OMIM:614947, 1/3); nuclear type mitochondrial complex I deficiency 27 (OMIM:618248, 1/2)
- GTF2IRD1: Williams syndrome (ORPHA:904, very frequent)
- CACNA1G (calcium voltage-gated channel subunit alpha1 G): spinocerebellar ataxia 42, early-onset, severe, with neurodevelopmental deficits (OMIM:618087, 4/4); spinocerebellar ataxia type 42 (OMIM:616795, 15/15)
- KCNH5: Non-specific early-onset epileptic encephalopathy (ORPHA:442835, occasional)
- VWA3B: spinocerebellar ataxia, autosomal recessive 22 (OMIM:616948)
- TNPO2: intellectual developmental disorder with hypotonia, impaired speech, and dysmorphic facies (OMIM:619556)
- FEZF1: Kallmann syndrome (ORPHA:478, occasional)
- FA2H (fatty acid 2-hydroxylase): hereditary spastic paraplegia 35 (OMIM:612319)
- MARS2: spastic ataxia 3 (OMIM:611390, 54/54)
- CAPN1 (calpain 1): autosomal recessive spastic paraplegia type 76 (OMIM:616907, 4/9); Autosomal recessive spastic paraplegia type 76 (ORPHA:488594, frequent)
- GTF2I: Williams syndrome (ORPHA:904, very frequent)
- NEFL: Charcot-Marie-Tooth disease dominant intermediate G (OMIM:617882, very rare)
- POLR3K: leukodystrophy, hypomyelinating, 21 (OMIM:619310, 2/2)
- NPHP4: Senior-Loken syndrome (ORPHA:3156, occasional)
- KATNIP: Isolated Joubert syndrome (ORPHA:475, very frequent)
- CEP164: Senior-Loken syndrome (ORPHA:3156, occasional)
- IQCB1: Senior-Loken syndrome (ORPHA:3156, occasional)
- YWHAG: developmental and epileptic encephalopathy, 56 (OMIM:617665, 1/4); Non-specific early-onset epileptic encephalopathy (ORPHA:442835, occasional)
- MSH4: 46,XX gonadal dysgenesis (ORPHA:243, very rare)
- RNASET2: cystic leukoencephalopathy without megalencephaly (OMIM:612951, occasional)
- LIN28B: Neuroblastoma (ORPHA:635, very rare)
- NDUFS3: Isolated complex I deficiency (ORPHA:2609, very frequent)
- INPP4A (inositol polyphosphate-4-phosphatase type I A): neurodevelopmental disorder with growth impairment, quadriparesis, and poor or absent speech (OMIM:621354, 1/1)
- NAA60: basal ganglia calcification, idiopathic, 9, autosomal recessive (OMIM:620786, 6/7)
- KCNC1: progressive myoclonic epilepsy type 7 (OMIM:616187, 1/16)
- CHP1: spastic ataxia 9, autosomal recessive (OMIM:618438, 2/2)
- CCDC28B: Bardet-Biedl syndrome 1 (OMIM:209900)
- PGBD5: neurodevelopmental disorder with seizures, hypotonia, and variable spasticity (OMIM:621482, 7/10)
- KIF5A: hereditary spastic paraplegia 10 (OMIM:604187, occasional)
- TCTN2: Isolated Joubert syndrome (ORPHA:475, very frequent); Joubert syndrome 24 (OMIM:616654, 1/1)
- KIT: Piebaldism (ORPHA:2884, occasional)
- EPRS1: leukodystrophy, hypomyelinating, 15 (OMIM:617951, 4/4)
- XPC: Xeroderma pigmentosum (ORPHA:910, occasional)
- CC2D2A: Joubert syndrome with oculorenal defect (ORPHA:2318, very frequent); Joubert syndrome with hepatic defect (ORPHA:1454, very frequent)
- CCDC141: Kallmann syndrome (ORPHA:478, occasional)
- UBAC2 (UBA domain containing 2): Behçet disease (ORPHA:117, occasional)
- PIGY: Hyperphosphatasia-intellectual disability syndrome (ORPHA:247262, occasional)
- SNAI2: Piebaldism (ORPHA:2884, occasional)
- DDB2: Xeroderma pigmentosum (ORPHA:910, occasional)
- COX15: mitochondrial complex IV deficiency, nuclear type 1 (OMIM:220110, 2/2)
- SPAST (spastin): Autosomal dominant spastic paraplegia type 4 (ORPHA:100985, very rare)
- RIPK4: CHAND syndrome (ORPHA:1401, frequent)
- MT-TW: MELAS (ORPHA:550, frequent); Mitochondrial DNA-associated Leigh syndrome (ORPHA:255210, frequent)
- ATXN3: Machado-Joseph disease (OMIM:109150, 57/57)
- ATXN2: spinocerebellar ataxia type 2 (OMIM:183090, 3/3)
- GRN: neuronal ceroid lipofuscinosis 11 (OMIM:614706, 2/2)
- CLN8 (CLN8 transmembrane ER and ERGIC protein): neuronal ceroid lipofuscinosis 8 (OMIM:600143, 5/5); Northern epilepsy (ORPHA:1947, frequent)
- GABRG2: Non-specific early-onset epileptic encephalopathy (ORPHA:442835, occasional); Genetic epilepsy with febrile seizure plus (ORPHA:36387, occasional)
- NDUFB9: Isolated complex I deficiency (ORPHA:2609, very frequent)
- ZNF423: Joubert syndrome with oculorenal defect (ORPHA:2318, very frequent)
- TERT: dyskeratosis congenita, autosomal dominant 1 (OMIM:127550); Meningioma (ORPHA:2495, occasional); Hoyeraal-Hreidarsson syndrome (ORPHA:3322, occasional)
- GTF3C3: neurodevelopmental disorder with dysmorphic facies, brain anomalies, and seizures (OMIM:621201, 3/3)
- WDR11: Kallmann syndrome (ORPHA:478, occasional)
- TMEM67: Joubert syndrome 6 (OMIM:610688, 2/5); COACH syndrome 1 (OMIM:216360, 8/12); Joubert syndrome with hepatic defect (ORPHA:1454, very frequent); 1 more
- TMEM63A: leukodystrophy, hypomyelinating, 19, transient infantile (OMIM:618688, 2/4)
- SPEN: Radio-Tartaglia syndrome (OMIM:619312, 2/32)
- NKX6-2: spastic ataxia 8, autosomal recessive, with hypomyelinating leukodystrophy (OMIM:617560, 5/5); NKX6-2-related autosomal recessive hypomyelinating leukodystrophy (ORPHA:527497, very frequent)
- SDHD: Mitochondrial Complex II Deficiency Nuclear Type 3 (OMIM:619167, 1/1); Isolated succinate-CoQ reductase deficiency (ORPHA:3208, occasional)
- LRRC7: autosomal dominant intellectual developmental disorder 77 (OMIM:621415, 1/1)
- GABRA5: Non-specific early-onset epileptic encephalopathy (ORPHA:442835, occasional)
- SPTBN1: developmental delay, impaired speech, and behavioral abnormalities (OMIM:619475, 1/29)
- MICU1 (mitochondrial calcium uptake 1): Proximal myopathy with extrapyramidal signs (ORPHA:401768, occasional); proximal myopathy with extrapyramidal signs (OMIM:615673, 1/1)
- ASS1: citrullinemia type I (OMIM:215700)
- CCR1: Behçet disease (ORPHA:117, occasional)
- SPTA1: Hereditary spherocytosis (ORPHA:822, occasional)
- NPTX1: spinocerebellar ataxia 50 (OMIM:620158, 17/17)
- RTN4IP1: optic atrophy 10 with or without ataxia, impaired intellectual development, and seizures (OMIM:616732, 2/6)
- ZNF142: neurodevelopmental disorder with impaired speech and hyperkinetic movements (OMIM:618425, 4/7)
- MT-CYB: Leber hereditary optic neuropathy (ORPHA:104, occasional); Leber hereditary optic neuropathy (OMIM:535000)
- SCN8A: Myoclonic epilepsy of infancy (ORPHA:86909, occasional); cognitive impairment with or without cerebellar ataxia (OMIM:614306, 1/1); Non-specific early-onset epileptic encephalopathy (ORPHA:442835, occasional)
- TBCE: encephalopathy, progressive, with amyotrophy and optic atrophy (OMIM:617207, 4/6)
- BAZ1B: Williams syndrome (ORPHA:904, very frequent)
- RNF220: leukodystrophy, hypomyelinating, 23, with ataxia, deafness, liver dysfunction, and dilated cardiomyopathy (OMIM:619688, 9/9)
- EBF3: Distal deletion 10q syndrome (ORPHA:96148, very rare); hypotonia, ataxia, and delayed development syndrome (OMIM:617330, 5/8)
- HNRNPH1: neurodevelopmental disorder with craniofacial dysmorphism and skeletal defects (OMIM:620083, 1/7)
- WFS1: Wolfram syndrome (ORPHA:3463, frequent); Wolfram syndrome 1 (OMIM:222300, 3/9)
- PTPN22: Giant cell arteritis (ORPHA:397, occasional)
- NALCN: Congenital limbs-face contractures-hypotonia-developmental delay syndrome (ORPHA:562528, occasional)
- POLR1C: leukodystrophy, hypomyelinating, 11 (OMIM:616494, 8/8); Hypomyelination-hypogonadotropic hypogonadism-hypodontia syndrome (ORPHA:88637, very frequent)
- TIMMDC1: Isolated complex I deficiency (ORPHA:2609, very frequent)
- BNC1: 46,XX gonadal dysgenesis (ORPHA:243, very rare)
- PRODH (proline dehydrogenase 1): hyperprolinemia type 1 (OMIM:239500, 7/23)
- HESX1: Kallmann syndrome (ORPHA:478, occasional)
- PTPMT1: neurodevelopmental disorder with ataxia and brain abnormalities (OMIM:621199, 5/5)
- PYCR2: PYCR2-related microcephaly-progressive leukoencephalopathy (ORPHA:481152, occasional)
- OCA2: Angelman syndrome due to maternal 15q11q13 deletion (ORPHA:98794, occasional)
- TARDBP: Juvenile amyotrophic lateral sclerosis (ORPHA:300605, occasional)
- SLC1A3: Alternating hemiplegia of childhood (ORPHA:2131, frequent); Episodic ataxia type 6 (ORPHA:209967, very frequent)
- KCNJ11: Isolated permanent neonatal diabetes mellitus (ORPHA:99885, occasional)
- FBXL4: mitochondrial DNA depletion syndrome 13 (OMIM:615471, 7/47)
- MME: spinocerebellar ataxia 43 (OMIM:617018, 6/7)
- NONO: intellectual developmental disorder, X-linked, syndromic 34 (OMIM:300967, 1/1); Macrocephaly-intellectual disability-left ventricular non compaction syndrome (ORPHA:466791, occasional)
- STX1A: Williams syndrome (ORPHA:904, very frequent)
- GMPPB: muscular dystrophy-dystroglycanopathy (congenital with brain and eye anomalies), type A14 (OMIM:615350, 1/8)
- PPT1: neuronal ceroid lipofuscinosis 1 (OMIM:256730)
- NEDD4L: periventricular nodular heterotopia 7 (OMIM:617201, 1/7)
- PDE6D: Orofaciodigital syndrome type 6 (ORPHA:2754, frequent); Isolated Joubert syndrome (ORPHA:475, very frequent)
- SNF8: neurodevelopmental disorder plus optic atrophy (OMIM:620784, 1/4)
- SLC6A8: X-linked creatine transporter deficiency (ORPHA:52503, frequent)
- ATP1A2: Alternating hemiplegia of childhood (ORPHA:2131, frequent); Non-specific early-onset epileptic encephalopathy (ORPHA:442835, occasional)
- GEMIN5: neurodevelopmental disorder with cerebellar atrophy and motor dysfunction (OMIM:619333, 19/27)
- COA7: spinocerebellar ataxia, autosomal recessive, with axonal neuropathy 3 (OMIM:618387, 1/1)
- NPC2: Niemann-Pick disease, type C2 (OMIM:607625)
- BSCL2: Progressive encephalopathy-severe neurodegeneration-lipodystrophy syndrome (ORPHA:363400, frequent); severe neurodegenerative syndrome with lipodystrophy (OMIM:615924)
- PEX2: Infantile Refsum disease (ORPHA:772, frequent); peroxisome biogenesis disorder 5B (OMIM:614867)
- SCN1A: developmental and epileptic encephalopathy, 6A (OMIM:607208, 15/17); Non-specific early-onset epileptic encephalopathy (ORPHA:442835, occasional); Epilepsy with myoclonic-atonic seizures (ORPHA:1942, occasional); 2 more
- GCH1: Autosomal dominant dopa-responsive dystonia (ORPHA:98808, frequent)
- DGUOK: Adult-onset multiple mitochondrial DNA deletion syndrome due to DGUOK deficiency (ORPHA:329314, occasional)
- ALG8: ALG8-CDG (ORPHA:79325, occasional)
- ERAP1: Behçet disease (ORPHA:117, occasional)
- SLC25A42: metabolic crises, recurrent, with variable encephalomyopathic features and neurologic regression (OMIM:618416)
- KIAA0753: Orofaciodigital syndrome type 6 (ORPHA:2754, frequent); Isolated Joubert syndrome (ORPHA:475, very frequent)
- TRPC3: spinocerebellar ataxia type 41 (OMIM:616410)
- CRAT: neurodegeneration with brain iron accumulation 8 (OMIM:617917, 1/1)
- PIK3R5: Spinocerebellar ataxia with axonal neuropathy type 2 (ORPHA:64753, very frequent); ataxia with oculomotor apraxia type 3 (OMIM:615217, 4/4)
- CHD7: Kallmann syndrome (ORPHA:478, occasional)
- ARCN1: short stature, rhizomelic, with microcephaly, micrognathia, and developmental delay (OMIM:617164, 1/4)
- SLC35A1: SLC35A1-congenital disorder of glycosylation (OMIM:603585)
- NDUFB11: Isolated complex I deficiency (ORPHA:2609, very frequent)
- MVK: Hyperimmunoglobulinemia D with periodic fever (ORPHA:343, occasional); Mevalonic aciduria (ORPHA:29, frequent); mevalonic aciduria (OMIM:610377, 4/4)
- PEX10: Infantile Refsum disease (ORPHA:772, frequent); peroxisome biogenesis disorder 6B (OMIM:614871, 3/3)
- GJA1: Oculodentodigital dysplasia (ORPHA:2710, frequent); oculodentodigital dysplasia (OMIM:164200)
- ARL6: Bardet-Biedl syndrome 1 (OMIM:209900); Bardet-Biedl syndrome (ORPHA:110, occasional)
- BEAN1: spinocerebellar ataxia type 31 (OMIM:117210)
- PRF1: familial hemophagocytic lymphohistiocytosis 2 (OMIM:603553, 1/1)
- DCC: Kallmann syndrome (ORPHA:478, occasional)
- TRAPPC11: autosomal recessive limb-girdle muscular dystrophy type R18 (OMIM:615356); Triple A syndrome (ORPHA:869, occasional)
- CCDC88C: spinocerebellar ataxia type 40 (OMIM:616053, 1/2)
- BBIP1 (BBSome interacting protein 1): Bardet-Biedl syndrome (ORPHA:110, occasional)
- SEMA6B: epilepsy, progressive myoclonic, 11 (OMIM:618876, 4/4)
- ATP5F1E: Isolated ATP synthase deficiency (ORPHA:254913, frequent)
- ELN: Williams syndrome (ORPHA:904, very frequent)
- RFC1: cerebellar ataxia with neuropathy and bilateral vestibular areflexia syndrome (OMIM:614575, 12/12)
- GRIK2: neurodevelopmental disorder with impaired language and ataxia and with or without seizures (OMIM:619580, 1/11)
- PTEN (phosphatase and tensin homolog): Lhermitte-Duclos disease (ORPHA:65285, very frequent); Cowden syndrome (ORPHA:201, frequent)
- KDM5A: El Hayek-Chahrour neurodevelopmental disorder (OMIM:620820, 2/9)
- GTF2IRD2 (GTF2I repeat domain containing 2): Williams syndrome (ORPHA:904, very frequent)
- ZSWIM7: 46,XX gonadal dysgenesis (ORPHA:243, very rare)
- CTSF: neuronal ceroid lipofuscinosis 13 (OMIM:615362, 3/4)
- ZBTB20: Primrose syndrome (OMIM:259050, 2/6)
- CEP120: Joubert syndrome with ocular anomaly (ORPHA:220493, very frequent); Isolated Joubert syndrome (ORPHA:475, very frequent)
- CACNA2D1: Non-specific early-onset epileptic encephalopathy (ORPHA:442835, occasional)
- PDHA1: Pyruvate dehydrogenase E1-alpha deficiency (ORPHA:79243, occasional)
- HMGCL: 3-hydroxy-3-methylglutaric aciduria (ORPHA:20, very rare)
- TRNT1: congenital sideroblastic anemia-B-cell immunodeficiency-periodic fever-developmental delay syndrome (OMIM:616084, 4/9)
- SDHA: neurodegeneration with ataxia and late-onset optic atrophy (OMIM:619259, 1/3); Isolated succinate-CoQ reductase deficiency (ORPHA:3208, occasional); mitochondrial complex II deficiency, nuclear type 1 (OMIM:252011)
- INVS: Senior-Loken syndrome (ORPHA:3156, occasional)
- FOXRED1: Isolated complex I deficiency (ORPHA:2609, very frequent)
- ELOVL4: spinocerebellar ataxia type 34 (OMIM:133190)
- PIGG: intellectual disability, autosomal recessive 53 (OMIM:616917, 2/5); Wolf-Hirschhorn syndrome (ORPHA:280, very frequent)
- PIGL: Hyperphosphatasia-intellectual disability syndrome (ORPHA:247262, occasional)
- SLC2A1 (solute carrier family 2 member 1): Alternating hemiplegia of childhood (ORPHA:2131, frequent); Classic glucose transporter type 1 deficiency syndrome (ORPHA:71277, very frequent); childhood onset GLUT1 deficiency syndrome 2 (OMIM:612126, 1/4); 5 more
- PEX11B: Infantile Refsum disease (ORPHA:772, frequent)
- NDUFS1: Isolated complex I deficiency (ORPHA:2609, very frequent); mitochondrial complex I deficiency, nuclear type 5 (OMIM:618226, 2/3)
- L1CAM: X-linked complicated spastic paraplegia type 1 (ORPHA:306617, occasional)
- RAB3A: Spinocerebellar ataxia 52 (OMIM:621535, 7/7)
- KDM6B: neurodevelopmental disorder with coarse facies and mild distal skeletal abnormalities (OMIM:618505, 1/1)
- ALMS1: Alström syndrome (ORPHA:64, very rare)
- DHX30: neurodevelopmental disorder with severe motor impairment and absent language (OMIM:617804, 6/12)
- NEU1: Sialidosis type 1 (ORPHA:812, very frequent); Congenital sialidosis type 2 (ORPHA:93400, occasional); Juvenile sialidosis type 2 (ORPHA:93399, occasional)
- APOB: familial hypobetalipoproteinemia 1 (OMIM:615558)
- CTBP1: Wolf-Hirschhorn syndrome (ORPHA:280, very frequent); hypotonia, ataxia, developmental delay, and tooth enamel defect syndrome (OMIM:617915, 4/4)
- SLC32A1: Genetic epilepsy with febrile seizure plus (ORPHA:36387, occasional)
- PEX6: Infantile Refsum disease (ORPHA:772, frequent); peroxisome biogenesis disorder 4B (OMIM:614863)
- CEP290: Bardet-Biedl syndrome (ORPHA:110, occasional); Senior-Loken syndrome (ORPHA:3156, occasional); Joubert syndrome 5 (OMIM:610188, 19/19); 1 more
- AARS1 (alanyl-tRNA synthetase 1): Non-specific early-onset epileptic encephalopathy (ORPHA:442835, occasional)
- TBL2: Williams syndrome (ORPHA:904, very frequent)
- TGFB1 (transforming growth factor beta 1): Camurati-Engelmann disease (ORPHA:1328, occasional)
- TAF1: intellectual developmental disorder, X-linked, syndromic 33 (OMIM:300966, 2/8)
- TANGO2: Recurrent metabolic encephalomyopathic crises-rhabdomyolysis-cardiac arrhythmia-intellectual disability syndrome (ORPHA:480864, frequent); recurrent metabolic encephalomyopathic crises-rhabdomyolysis-cardiac arrhythmia-intellectual disability syndrome (OMIM:616878, 2/2)
- GLRB: Hereditary hyperekplexia (ORPHA:3197, very frequent)
- HPD: Tyrosinemia type 3 (ORPHA:69723, occasional)
- DCX: lissencephaly type 1 due to doublecortin gene mutation (OMIM:300067)
- EXOSC3 (exosome component 3): Pontocerebellar hypoplasia type 1 (ORPHA:2254, very rare)
- ADA2: deficiency of adenosine deaminase 2 (OMIM:615688)
- BBS12 (Bardet-Biedl syndrome 12): Bardet-Biedl syndrome (ORPHA:110, occasional)
- VRK1: Pontocerebellar hypoplasia type 1 (ORPHA:2254, very rare); pontocerebellar hypoplasia type 1A (OMIM:607596, 2/2)
- GBE1: Adult polyglucosan body disease (ORPHA:206583, occasional)
- SCO1: mitochondrial complex IV deficiency, nuclear type 1 (OMIM:220110, 2/2)
- FBXO22: Tayoun-Maawali syndrome (OMIM:621184, 2/14)
- COA8: Non-progressive predominantly posterior cavitating leukoencephalopathy with peripheral neuropathy (ORPHA:436271, frequent); mitochondrial complex IV deficiency, nuclear type 17 (OMIM:619061, 2/6)
- LRP12: oculopharyngodistal myopathy 1 (OMIM:164310, 1/4)
- AHI1: Joubert syndrome with ocular anomaly (ORPHA:220493, very frequent); Isolated Joubert syndrome (ORPHA:475, very frequent); Joubert syndrome 3 (OMIM:608629, 4/4)
- DAGLA: benign paroxysmal tonic upgaze of childhood with ataxia (OMIM:168885, 4/4)
- SUOX: isolated sulfite oxidase deficiency (OMIM:272300)
- PNKP: microcephaly, seizures, and developmental delay (OMIM:613402, 2/2); Ataxia-oculomotor apraxia type 4 (ORPHA:459033, obligate); ataxia - oculomotor apraxia type 4 (OMIM:616267, 11/11)
- KDM4B: intellectual developmental disorder, autosomal dominant 65 (OMIM:619320, 1/9)
- TMEM126B: Isolated complex I deficiency (ORPHA:2609, very frequent)
- FUS: Juvenile amyotrophic lateral sclerosis (ORPHA:300605, occasional)
- CNTNAP2: cortical dysplasia-focal epilepsy syndrome (OMIM:610042, 6/12); CNTNAP2-related developmental and epileptic encephalopathy (ORPHA:163681, occasional)
- PHYH: Adult Refsum disease (ORPHA:773, very frequent); adult Refsum disease (OMIM:266500)
- LITAF: Charcot-Marie-Tooth disease type 1C (OMIM:601098, 1/2)
- PAX6: Aniridia-cerebellar ataxia-intellectual disability syndrome (ORPHA:1065, very frequent)
- CACNA1B: Non-specific early-onset epileptic encephalopathy (ORPHA:442835, occasional)
- AP3B2: Non-specific early-onset epileptic encephalopathy (ORPHA:442835, occasional)
- OTC: ornithine carbamoyltransferase deficiency (OMIM:311250)
- NDUFAF5: Isolated complex I deficiency (ORPHA:2609, very frequent)
- SLC35C1: Leukocyte adhesion deficiency type II (ORPHA:99843, occasional)
- INPP5E: Joubert syndrome with ocular anomaly (ORPHA:220493, very frequent); Joubert syndrome 1 (OMIM:213300, 8/8); Joubert syndrome with hepatic defect (ORPHA:1454, very frequent); 1 more
- ATCAY: Cayman type cerebellar ataxia (OMIM:601238, 5/5)
- CACNA2D2: cerebellar atrophy with seizures and variable developmental delay (OMIM:618501)
- KCND3: Spinocerebellar ataxia type 19/22 (ORPHA:98772, very frequent)
- DNAJC19 (DnaJ heat shock protein family (Hsp40) member C19): 3-methylglutaconic aciduria type 5 (OMIM:610198, 10/18); Dilated cardiomyopathy with ataxia (ORPHA:66634, very frequent)
- STARD7: epilepsy, familial adult myoclonic, 2 (OMIM:607876, 3/201)
- UBE3A: Angelman syndrome due to maternal 15q11q13 deletion (ORPHA:98794, occasional); Angelman syndrome due to a point mutation (ORPHA:411511, occasional); Angelman syndrome due to imprinting defect in 15q11-q13 (ORPHA:411515, occasional); 2 more
